Gene list: Human papillomavirus type 12 early protein (gene: E2)
Species: Homo sapiens
Database: Enrichr library Virus-Host PPI P-HIPSTer 2020
Set type: human proteins that interact, or are predicted to interact, with a virus or viral protein
Resource: http://phipster.org/

Genes (61):
- SRSF3 (serine and arginine rich splicing factor 3)
- SUMO2 (small ubiquitin like modifier 2)
- CTNNB1 (catenin beta 1)
- CD8A (CD8 subunit alpha)
- SRPK2 (SRSF protein kinase 2)
- B2M (beta-2-microglobulin)
- PFAS (phosphoribosylformylglycinamidine synthase)
- SRC (SRC proto-oncogene, non-receptor tyrosine kinase)
- TTN (titin)
- TRIB3 (tribbles pseudokinase 3)
- BAG3 (BAG cochaperone 3)
- CSNK2A1 (casein kinase 2 alpha 1)
- LRRK2 (leucine rich repeat kinase 2)
- SFN (stratifin)
- MSN (moesin)
- UBD (ubiquitin like modifier D)
- FASLG (Fas ligand)
- ARHGEF4 (Rho guanine nucleotide exchange factor 4)
- ESR1 (estrogen receptor 1)
- ELAVL1 (ELAV like RNA binding protein 1)
- YWHAG (tyrosine 3-monooxygenase/tryptophan 5-monooxygenase activation protein gamma)
- YWHAQ (tyrosine 3-monooxygenase/tryptophan 5-monooxygenase activation protein theta)
- VARS1 (valyl-tRNA synthetase 1)
- GRB2 (growth factor receptor bound protein 2)
- SYVN1 (synoviolin 1)
- ATM (ATM serine/threonine kinase)
- CDK2 (cyclin dependent kinase 2)
- EGFR (epidermal growth factor receptor)
- GSK3B (glycogen synthase kinase 3 beta)
- ITGA4 (integrin subunit alpha 4)
- NPM1 (nucleophosmin 1)
- ARHGEF11 (Rho guanine nucleotide exchange factor 11)
- VCAM1 (vascular cell adhesion molecule 1)
- NUCLEOLIN (nucleolin multifunctional protein)
- YWHAE (tyrosine 3-monooxygenase/tryptophan 5-monooxygenase activation protein epsilon)
- APP (amyloid beta precursor protein)
- LILRB1 (leukocyte immunoglobulin like receptor B1)
- STAT3 (signal transducer and activator of transcription 3)
- BRD4 (bromodomain containing 4)
- BRCA1 (BRCA1 DNA repair associated)
- TRIM28 (tripartite motif containing 28)
- TARS1 (threonyl-tRNA synthetase 1)
- YWHAB (tyrosine 3-monooxygenase/tryptophan 5-monooxygenase activation protein beta)
- YWHAH (tyrosine 3-monooxygenase/tryptophan 5-monooxygenase activation protein eta)
- HNRNPA0 (heterogeneous nuclear ribonucleoprotein A0)
- STAT1 (signal transducer and activator of transcription 1)
- BRDT (bromodomain testis associated)
- MDM2 (MDM2 proto-oncogene)
- HSP90AA1 (heat shock protein 90 alpha family class A member 1)
- DIAPH1 (diaphanous related formin 1)
- EEF1D (eukaryotic translation elongation factor 1 delta)
- HNRNPR (heterogeneous nuclear ribonucleoprotein R)
- FMNL1 (formin like 1)
- RPL23 (ribosomal protein L23)
- FN1 (fibronectin 1)
- YWHAZ (tyrosine 3-monooxygenase/tryptophan 5-monooxygenase activation protein zeta)
- U2AF2 (U2 small nuclear RNA auxiliary factor 2)
- ENAH (ENAH actin regulator)
- EZR (ezrin)
- HNRNPA2B1 (heterogeneous nuclear ribonucleoprotein A2/B1)
- HNRNPA3 (heterogeneous nuclear ribonucleoprotein A3)
